Disease: familial cold autoinflammatory syndrome 2
Species: Homo sapiens
Database: Rat Genome Database disease ontology annotations
Description: A familial cold autoinflammatory syndrome characterized by autosomal dominant inheritance that has material basis in heterozygous mutation in the NLRP12 gene on chromosome 19q13.
Identifier: DOID:0090063
Synonyms: FCAS2; NLRP12-associated hereditary periodic fever syndrome; NLRP12-related condition
Parent terms: is a autosomal dominant disease; is a familial cold autoinflammatory syndrome
Evidence codes: EXP inferred from experiment; IAGP association of genotype and phenotype

Genes annotated directly (2):
- NLRP12 (NLR family pyrin domain containing 12): EXP from CTD; IAGP from ClinVar; IAGP from OMIM; 10 more
- RAPGEFL1 (Rap guanine nucleotide exchange factor like 1): IAGP from ClinVar
